Organism: Homo sapiens
Source: ChEA3 tissue library, upper GI
Content: genes co-expressed with the factor in samples of this tissue

Co-expressed genes (300):
ALMS1P1, CEP290, DCDC1, BCAS4, VWA3B, ANKRD36, SPEF2, FHAD1, AADACL2, NHLRC4, DDX55P1, AURKAP1, DRD1, AL356289.1, CCDC39, CFAP57, KIAA2012, CCDC191, CCDC157, CCDC146, RP11-339B21.8, OR4A14P, PMS2P6, ZNF66, DYNC2I1,
CFAP299, GLB1L3, ANKRD26, CFAP36, TRMT9B, CFAP263, NACAP5, CFAP43, HMGB1P3, RSPH4A, DNAI3, CFAP53, VNN1, DNAH12, WDR49, SPAG16, BLK, BEND2, DNAH3, TSNAXIP1, RP11-1072C15.1, MNS1, CFAP45, CFAP92, LINC00933,
METRN, CFAP73, ERBB4, CFAP251, CFC1B, RP11-339B9.1, TTC16, CREG2, NANOS1, SPAG17, TLCD2, AC006978.6, TRAPPC12, SPATA2P1, GDF5, RP11-147L13.7, OVCH2, RP11-313P13.4, TYR, PDZD7, TECRL, PUS1, MYO6, VPS53, VWA3A,
KIF27, ANKRD11, TTC29, UPF2, DNAJC3, RP11-483G21.3, MEIG1, CDHR3, TSEN2, ADAMTSL3, DNAI7, SRL, RIBC2, NBPF9, XPC, CHCHD6, ALG13, NPHP1, CCDC198, CEP152, CSPP1, METTL2A, HYDIN, SLC25A41, CCDC181,
AKAP8L, CIB1, RPL26P19, AK7, SLC44A5, CCDC180, CLXN, INTU, DNAH11, RP11-341D18.2, CFAP184, MED12L, IGSF10, CIMIP5, GCC2, SUDS3, DNAAF11, BIK, TUBGCP5, DDHD1, AKAP9, CCDC93, RP11-318G8.2, RPGR, SRSF11,
DNAH6, AC090094.1, PNISR, DNAAF4, CAPS, IK, RP11-10O17.1, PHIP, CCDC148, AFDN, RP1, OAZ3, IFT56, ATP2C2, HSP90AB4P, EGR4, PPP6R2, C16orf46, TTLL5, ERLEC1, CCDC125, WDR70, DNAAF10, IL19, CFAP210,
BRD7, SIGLEC11, RP9P, CYP3A5, DCAF10, CNTRL, SSTR2, KDM4C, CDHR4, TUBA4B, ZNF844, RP11-340E6.1, DYNLT5, ZNF490, ZNF736, KIF21A, MAN1A2, CFAP44, MEIOC, TSPAN19, TFPI, MARVELD2, SPCS1, RP11-58E21.1, RPS7P14,
NEK5, MAP2K6, C1orf141, IFT38, G6PC3, DMTF1, VWA5B1, DRC9, C6, SLC11A1, LDHAL6CP, LRRIQ1, ZMAT2, CRB3, RP11-74M13.4, CCDC66, DNAH10, PARD3B, GIPR, SLC17A5, STK33, VIPR2, CCDC88B, TOGARAM2, EFHC1,
FGGY, ASPA, C4orf33, KDM5A, RP11-586D19.1, RP11-371A22.1, PTRH1, ZNF506, KANSL1, RP11-583F2.1, SMAD2, ADGB, MEFV, DRC3, NHLRC3, TNFRSF9, CCDC162P, DNAH5, CD38, PCM1, SPRYD3, BPHL, TMEM120B, CLDN7, OTUD4,
DNAI4, TTL, SNRNP27, TOX4, PTPN3, ZNF829, SALL4P5, ABHD1, ATP7A, FDXR, CLN3, DNAAF1, ZNF273, LBHD1, CCNB2P1, SMARCE1, SPN, RPL21P18, METTL25B, ZKSCAN1, ZNF471, EPPIN, AP002962.1, RSL24D1P8, CASP10,
LCE2B, OR7E154P, GPR82, GSDMA, RAB27A, SLC17A7, MALSU1, NEMF, NOM1, PDE6A, EP300, CAV3, FAM110C, AUNIP, FHIP2B, IFTAP, RP11-196I18.3, DOCK8, ABCA13, TSGA10, REXO1L1P, GRM6, SCAF4, ARHGAP39, TAF8,
GABPB2, EIF2AK1, ATP6V0D2, EFHB, SECISBP2L, BLOC1S6, DTHD1, RP11-231N9.1, MAP9, ARPIN, CCDC81, BLTP1, LRRC49, GNL2, TSPAN3, RP11-641C17.2, GPAA1P2, SUMF1, APOL6, ANKUB1, BBS1, MLF1, RPL13AP5, ZNF277, DMRTA1

Transcription factor: ZNF621 (zinc finger protein 621)
